# NONHSAG025566

Organism: Homo sapiens
Source: miEAA, NPInter mature

microRNAs (12):
- hsa-miR-1249-3p
- hsa-miR-145-3p
- hsa-miR-199a-5p
- hsa-miR-199b-5p
- hsa-miR-204-3p
- hsa-miR-211-3p
- hsa-miR-296-3p
- hsa-miR-370-3p
- hsa-miR-423-5p
- hsa-miR-5195-3p
- hsa-miR-6866-3p
- hsa-miR-6893-3p
